Organism: Xenopus tropicalis
Source: Gene Ontology annotations
Aspect: molecular function
Evidence codes: IBA biological aspect of ancestor; IEA electronic annotation; ISS sequence or structural similarity

Genes annotated directly (1):
- atg2a (autophagy related 2A): enables, ISS

Genes annotated directly: enables, IEA (6):
- gltp
- mttp.2
- mttp
- plekha8 (pleckstrin homology domain containing A8)
- gltpd2
- cptp

Genes annotated directly: enables, IBA (4):
ttpa, cidec, cidea, cideb

Further genes annotated to more specific terms (37):
pitpnm2, pltp, prelid3b, LOC100493137, gramd1c, tnfaip8l3, stard4, pitpnb, star, abcg5, stard3, gramd1a, c2cd2l, apoa4, osbpl6, cetp, LOC101733674, apoa5, vps13a, pitpna, prelid3a, apob, apoe, pitpnb.2, osbpl3,
osbpl9, stard5, vps13d, gramd1b, pitpnc1, abcg8, pitpnc1l, vps13c, apoa1, prelid2, prelid1, LOC116412463

GO term: lipid transfer activity
Removes a lipid from a membrane or a monolayer lipid particle, transports it through the aqueous phase while protected in a hydrophobic pocket, and brings it to an acceptor membrane or lipid particle. This results in intermembrane transfer of lipids.
Identifier: GO:0120013
Synonyms: intermembrane lipid transfer activity
Parent terms: is a transporter activity; is a lipid carrier activity
Child terms with annotated genes: phosphatidylinositol transfer activity (9); phospholipid transfer activity (14); sterol transfer activity (19); sphingolipid transfer activity (5); lipid exchange activity (1)
